mmu-miR-10b-3p
Mus musculus, RegNetwork

Targets (5):
Ap1m2, Cacna1g, Strbp, Atp11c, Csk
